hydrolase activity, acting on carbon-nitrogen (but not peptide) bonds (GO:0016810)
Mus musculus, miEAA, GO Annotations indirect mature

microRNAs (5):
mmu-miR-129-5p mmu-miR-183-5p mmu-miR-1955-3p mmu-miR-3065-5p mmu-miR-758-3p
